Organism: Rattus norvegicus
Source: Rat Genome Database disease ontology annotations
Evidence codes: ISO sequence orthology

Genes annotated directly (1):
- Adh5 (alcohol dehydrogenase 5 (class III), chi polypeptide): ISO from OMIM; ISO from ClinVar PMID:25741868

Disease: AMED syndrome
A syndrome that is characterized by global developmental delay with impaired intellectual development, onset of bone marrow failure and myelodysplastic syndrome in childhood, and poor overall growth with short stature and that has material basis in homozygous or compound heterozygous mutation in the ADH5 gene on chromosome 4q accompanied by a specific homozygous or heterozygous allele in the ALDH2 gene (E504K) on chromosome 12q24. Defects in both of these genes are necessary for the disorder to manifest, consistent with digenic inheritance.
Identifier: DOID:0080952
Synonyms: AMEDS; AMED SYNDROME, DIGENIC; BMFS7; BONE MARROW FAILURE SYNDROME 7, DIGENIC
Parent terms: is a autosomal recessive disease; is a myelodysplastic syndrome; is a digenic disease; is a intellectual disability; is a Dwarfism; is a Developmental Disabilities
